Adult Cholangiocarcinoma
Homo sapiens, DisGeNET, all sources

UMLS: C0280725
Class: Neoplastic Process

Score 0.1 to 0.3 (13):
EPO, EPOR, HGF, TNC, MET, MMP2, MMP9, MUC1, MUC4, TGFB1, TGFBR2, NR1H4, SOX17
